# ZEB2 (zinc finger E-box binding homeobox 2)

Organism: Homo sapiens
Source: ChEA3 tissue library, muscle
Content: genes co-expressed with the factor in samples of this tissue

Co-expressed genes (300):
MARCHF1, NFAT5, NBPF19, CHD1, ABL2, TLR1, PTTG1P1, MACF1, STARD13, TRIO, VMP1, LRCH1, PHLDB2, USP12, ZFC3H1, RP1-179N16.3, ZNF655, LYST, NABP1, SMCHD1, RASA1, RP11-274J7.3, PTPRE, WDFY3, NUFIP2,
LCP2, AK3P5, RP11-470B22.1, RP11-486B10.4, PTPRC, GCNT7, NAMPT, NOD2, PARP8, RUFY3, RP11-114M5.1, RESF1, IRAK3, RP1-261D10.1, CCNG1P1, MXD1, PIK3AP1, RP11-117N2.2, KLF6, CHST15, RUNX1, AC079753.4, EIF4EP1, RPS20P31, PLEK,
LRRTM2, CLEC4D, PAN3, RP11-792A8.3, REV3L, AFF4, SPATA20P1, MTCO2P5, FOSL2, LIPN, NBPF14, NOTCH2NLA, RAPH1, BEST1, MCL1, THBS1, CLEC5A, DOK3, RBMS1P1, SAMSN1, JMJD1C, ITGAX, TNFSF8, KMT2E, DST,
MTND5P24, PIK3R5, MAP3K8, ALOX5, AC008984.7, MTND4P22, RP11-157L3.11, RP11-420A21.1, DMXL2, NAV3, SREK1, AHI1, TASOR2, AP000769.1, RP11-925D8.3, RP11-354B3.1, SRPK2, CYTIP, MTND5P32, CBLB, HCK, SPIDR, LILRB3, CEACAM3, MTCO3P5,
TLR6, PROK2, RP11-182I10.2, EVI2B, MTCYBP23, PLSCR2, AC016549.1, CRISPLD2, MTND4LP12, BOD1L1, NLRP3, AQP9, FCF1P5, NIN, RAD17P2, SLED1, FCHSD2, GPR84, CD300E, VNN1, CD53, MCTP2, AC012513.4, CDK17, CSF3R,
AC092881.1, SLA, AC005477.1, RNF149, PP2D1, MGAM, DDX60L, MTND3P12, NBPF10, NCF2, MYO1G, PFN1P2, RUBCNL, RP1-168P16.3, ZSWIM6, MTCO3P23, FPR2, ABC7-481722F1.1, TRIM38, CR1, RP11-473O4.1, ADGRG3, ADAM8, SYTL4, ADGRE1,
RP11-712L6.8, AGFG1, FAM13B, PI15, IL18RAP, CDC42BPA, RGS2, TPRKBP2, PURB, SLC11A1, PRUNE2, APOBEC3A, SORL1, WWTR1, BRD7P4, SMG1P3, RASA2, SHOC1, TCF4, ZNF841, NCKAP1L, RP11-631M6.3, FDPSP3, PTPN12, GPR141,
SPATA13, RBMS1, TLR2, TACC1, ZNF800, RP11-225N10.3, DYNC1LI2, KIF5B, NBPF26, CTC-527H23.1, RAP1B, NBPF9, RP11-3K24.2, EOGT, ROCK1, SIGLEC5, DOCK2, CRYZP1, CPLANE1, PEBP1P3, ADAMTS4, TRPS1, ANKRD44, WDFY2, CTD-2036J7.1,
RPS16P5, DLG1, FNDC3B, MMP19, DMTF1, RPS20P15, ADAMTS5, GFRA1, KLF5, MYO5A, AMZ2P2, IL18R1, RP11-351O1.4, FGR, MTND6P11, RP11-437B10.1, HDC, BACH1, RP11-668G10.2, IL1RN, LPP, PHF20L1, IFNK, C5orf58, FPR1,
CASP4, SELL, PTPRG, BCLAF1, TLR8, PTEN, UBE2D3, SUMO2P8, PTBP3, GLIS3, SLCO4C1, B3GALT2, ZKSCAN1, MTND3P9, LIMA1, RP5-916O11.3, TTC14, TATDN1P1, OSM, GRAMD2B, PRICKLE2, MOB1B, IRF1, SLAMF1, S1PR3,
PRKX, INSYN2A, CSGALNACT2, VNN2, PARD3B, GPR132, HK3, BDP1, BCL2A1, DDX3X, RP3-415N12.1, SOCS4, RP11-3K24.3, ZNF207, FER, MON2, VGLL3, SYTL2, TRAF3IP3, RP11-272L13.4, BMPR2, SIRPB2, UGCG, MTCYBP11, NBN,
MAML2, FAM169BP, AC138517.6, GK, SON, RP11-74D7.1, VNN3P, OLFML2A, IL1R2, CTC-312O10.2, RAB22A, ARID4B, JAM2, DDX5, CDK12, GTSF1, RP1-229K20.9, BAZ1A, ZNF451, SLC24A1, CYP4F3, OR7E162P, ZFP28, ITGA6, LILRB2
